Relations of Homo sapiens VDR in MSigDB transcription factor motif sets, through Pathway Commons

VDR controls expression of A1CF; AAMDC; AAMP; ABCD2; ACO2; ACOT8; ACVR2A; ADAMTS4; ADCY2; ADGRB1; ADGRG3; ADGRL1; ADRA2C; ADRB1; AGAP2; AGO1; AGPAT3; AJUBA; AKT2; AP1B1; APOO; AQP1; AQP9; ARHGAP22; ARHGAP8.
VDR controls expression of ARHGEF15; ARHGEF2; ARHGEF5; ARHGEF7; ARID1A; ARID4A; ARL6IP1; ARMCX6; ASAP1; ASB7; ASS1; ASXL1; ASXL2; ATF7; ATOSB; ATP1A2; ATP1B4; ATP2A2; ATP2B3; ATXN7L2; AZI2; B3GALT2; BAHD1; BARHL2; BCAM.
VDR controls expression of BCL11B; BCL9; BEX3; BFSP2; BHLHE40; BHLHE41; BMAL1; BMF; BOC; BTF3P11; C10orf71; C6; CA11; CACNG2; CALCR; CALM1; CASKIN2; CCDC120; CCDC177; CCER1; CCNI; CCNL1; CCT7; CD248; CD2BP2.
VDR controls expression of CD3E; CD40LG; CD5L; CDC27; CDK15; CDK16; CDK18; CDKN2B; CDX1; CEBPB; CELF1; CERS1; CFAP100; CHD2; CHMP4B; CHRM1; CLDN15; CLIC5; CLOCK; CLTA; CLUH; COL11A2; COL12A1; COL19A1; COX4I2.
VDR controls expression of CPA2; CRHR1; CTCF; CTDSP1; CTLA4; CTNNBIP1; CXCL14; CXXC4; CXorf58; CYP24A1 [PMID 15489543, 18180267, 19106115, 20153625, 21115105, 21311750 and 1 more]; CYP26A1; DACT3; DCHS1; DCHS2; DDAH2; DDIT3; DDX17; DHH; DHX30; DIAPH1; DLX3; DMAC2; DMD; DMRT2; DNAJC11.
VDR controls expression of DNAJC14; DNMT3A; DQX1; DUOX2; EBF1; EBF2; EDN3; EFNA4; EFNB3; EGLN2; EIF4E; EIF4G2; EIF5A; ELAVL3; ELF4; EMID1; EMSY; ENPP7; ENSA; EPN1; ERBIN; ERRFI1; ESRRG; FAAP100; FBRS.
VDR controls expression of FBXL19; FBXL20; FBXO36; FGF10; FGF14; FGF17; FGF9; FGFR2; FGR; FKBP11; FKBP14; FKBP2; FLI1; FOS; FOSL1; FOXA1; FOXB1; FOXD3; FOXJ2; FRMD5; FSCN3; FURIN; FXYD3; GBA2; GDF1.
VDR controls expression of GGA1; GGT7; GLI1; GNB2; GNL3LP1; GPBP1; GPBP1L1; GPC3; GPR158; GPR173; GPR4; GPR52; GREB1; GREM1; GRIA3; GRID2; GRK1; GRK5; GRM1; GRM3; GSC; GSK3B; GTF2A1; HAS1; HAUS3.
VDR controls expression of HELZ2; HES7; HEXIM1; HHEX; HIF3A; HNRNPR; HNRNPUL1; HOXA13; HOXA2; HOXA3; HOXA5; HOXB2; HOXB6; HOXB7; HOXB8; HOXC13; HOXC4; HOXC5; HOXD3; HOXD9; HPCA; HRK; HSPB7; HTN1; HYAL2.
VDR controls expression of ID4; IKZF2; IL11; INCA1; INHA; IRX4; ITM2B; JAKMIP3; JUND; KAT5; KCNB1; KCNC1; KCND1; KCNIP2; KCNJ13; KCNK3; KDM2A; KDM3A; KIF13A; KIF1B; KIF1C; KLF15; KLF4; KLHL41; KLK13.
VDR controls expression of KLK8; KPNB1; KRT13; KTN1; LAG3; LAMP2; LAMP5; LCOR; LHX2; LIF; LIN28A; LINC00314; LINS1; LLCFC1; LMO1; LMO3; LMO4; LPCAT3; LRP1; LRRC17; LRRFIP1; MACO1; MAGEH1; MAP4K2; MAPK6.
VDR controls expression of MAZ; MECOM; MED26; MEIS2; METRN; MEX3B; MIGA2; MMP14; MNT; MORF4L1; MRI1; MRTFA; MSI1; MST1; MTF2; MYO1E; MYT1; NAT8L; NBEA; NCAM1; NCDN; NCOA6; NDUFA6; NDUFS2; NDUFV1-DT.
VDR controls expression of NECTIN1; NEO1; NEUROD2; NGF; NHLH1; NIPBL; NKX2-1; NLGN2; NLGN3; NLK; NR1D1; NR2F1; NR6A1; NRDC; NREP; NRGN; NT5DC2; NTNG2; NTRK1; NTRK2; NTRK3; NUFIP2; NUMBL; NXPE3; OLFML2A.
VDR controls expression of ORAI1; OTUD7B; OVOL1; PABPC1; PABPC3; PAGR1; PAN2; PATL1; PATZ1; PAX6; PAX8; PBX1; PCBP2; PCBP4; PCDH7; PCF11; PCGF2; PCSK1N; PDGFB; PDGFC; PDHB; PDRG1; PGGHG; PHF12; PHF20.
VDR controls expression of PHF21A; PICALM; PIF1; PIK3R1; PITPNM2; PITX2; PKN1; PKP3; PLCB3; PLEKHA8; PLXDC2; PLXNB3; PMP22; PNKD; PODNL1; POGK; POGZ; POLD1; POLG; POLR3D; POU2F1; POU4F3; PPIE; PPM1J; PPP2R2B.
VDR controls expression of PPP2R5B; PPP4R1; PRADC1; PRIMA1; PRKAG1; PRKAG2; PRKCH; PRKCI; PRLR; PROX1; PRPF38B; PRX; PTCH1; PTK7; PTMS; PTPN22; PYY; R3HDM2; RAB6B; RABL6; RALGPS2; RAPGEF4; RARB; RARG; RASIP1.
VDR controls expression of RBBP6; RBM14; RBM24; RBM26; RBPJ; RCL1; RCOR2; RFX5; RND2; RND3; RNF11; RNF123; ROCK1; ROCK2; RPL3; RRBP1; RSF1; RUNX1T1; S100G; SALL1; SARNP; SAT1; SATB1; SCML1; SEC63.
VDR controls expression of SEMA3B; SEMA4A; SEPTIN4; SGK1; SH3KBP1; SHFL; SHOX2; SIGLEC7; SIGMAR1; SIN3A; SIPA1; SIX4; SKIDA1; SLC12A5; SLC25A10; SLC25A28; SLC25A5; SLC26A10P; SLC26A3; SLC26A9; SLC2A4; SLC35E1; SLC36A2; SLC38A3; SLC39A11.
VDR controls expression of SLC43A2; SLC4A4; SLC7A3; SLC7A7; SLITRK5; SMARCA5; SNCB; SOX10; SOX15; SOX5; SP7; SPATA20; SREK1; SRF; SRSF6; SSBP2; SSBP3; SSH2; ST6GALNAC5; ST8SIA2; STAG2; STC1; STIM1; STRA6; STX6.
VDR controls expression of SYNC; SYNCRIP; SYT14; TAOK1; TAOK2; TBR1; TBX2; TCF12; TCF15; TFAP2C; TFAP2D; TFAP4; TGFB1; TGFB3; THRA; TIMP3; TLE3; TLNRD1; TLX1; TMEM132E-DT; TMEM150A; TMEM158; TMEM185A; TMEM187; TMEM30A.
VDR controls expression of TMEM38A; TMEM39A; TMIGD1; TMPO; TNR; TPT1; TRAIP; TRERF1; TRIM29; TRIM33; TRIM41; TRIM8; TRIT1; TRPS1; TSC22D3; TSEN54; TSPAN13; TSSK3; TSSK4; TTBK2; TTC3; TUSC3; TXNDC12; UBR5; UQCRFS1.
VDR controls expression of USF1; USH1C; USP49; VAX1; VCAN; VEGFA; VEZF1; VIS1; WFIKKN1; WNT11; WNT5A; XPO1; XPO7; YBX2; YWHAG; ZBTB10; ZBTB18; ZBTB7A; ZBTB9; ZC3H11A; ZC3H14; ZFHX3; ZFX; ZMYM2; ZNF133.
VDR controls expression of ZNF205; ZNF362; ZNF385A; ZNF436; ZNF503; ZNF513; ZNF532; ZNF593; ZNF710; ZNF768; ZNRF1; ZSCAN20; ZSWIM3.
VDR has its expression controlled by BACH2; CDC5L; DDIT3; FOXO4; JUN; LMO2; MYOD1; NFE2; SMAD4; SRY; TCF3.